# negative regulation of pyruvate decarboxylation to acetyl-CoA

Organism: Homo sapiens
Source: Gene Ontology annotations
Aspect: biological process
Evidence codes: IDA direct assay; IEA electronic annotation

Any process that stops, prevents or reduces the frequency, rate or extent of the chemical reactions and pathways resulting in the formation of acetyl-CoA from pyruvate. In most organisms, this pathway links glycolysis to the TCA cycle, by a series of three reactions carried out by a multisubunit complex called the 'pyruvate dehydrogenase complex', even though pyruvate dehydrogenase activity describes only one of those reactions.

Genes annotated directly (2):
- PGK1 (phosphoglycerate kinase 1): involved in, IDA PMID:26942675
- SIRT4 (sirtuin 4): involved in, IDA PMID:25525879; IEA

Identifier: GO:0160218
Synonyms: negative regulation of acetyl-CoA biosynthetic process from pyruvate
Parent terms: is a regulation of pyruvate decarboxylation to acetyl-CoA; is a negative regulation of acetyl-CoA biosynthesis
Regulates: negatively regulates pyruvate decarboxylation to acetyl-CoA
